Gene set: Cell-cell junction organization
Species: Homo sapiens
Database: Harmonizome dataset Reactome Pathways 2024
Description: A process that is carried out at the cellular level which results in the assembly, arrangement of constituent parts, or disassembly of a cell-cell junction. A cell-cell junction is a specialized region of connection between two cells. (Gene Ontology, GO_0045216)
Link: https://reactome.org/PathwayBrowser/#/R-HSA-421270
Set type: pathway
Association: protein-pathway associations from curated pathways
Measurement: association by literature curation

Genes (89):
- ACTB (actin beta)
- ACTG1 (actin gamma 1)
- ADAM19 (ADAM metallopeptidase domain 19)
- ADAM33 (ADAM metallopeptidase domain 33)
- AFDN (afadin, adherens junction formation factor)
- AGO1 (argonaute RISC component 1)
- AGO2 (argonaute RISC catalytic component 2)
- AGO3 (argonaute RISC catalytic component 3)
- AGO4 (argonaute RISC component 4)
- AMOT (angiomotin)
- ANG (angiogenin)
- ANGPTL4 (angiopoietin like 4)
- BHLHE22 (basic helix-loop-helix family member e22)
- CADM1 (cell adhesion molecule 1)
- CADM2 (cell adhesion molecule 2)
- CADM3 (cell adhesion molecule 3)
- CDH1 (cadherin 1)
- CDH10 (cadherin 10)
- CDH11 (cadherin 11)
- CDH12 (cadherin 12)
- CDH13 (cadherin 13)
- CDH15 (cadherin 15)
- CDH17 (cadherin 17)
- CDH18 (cadherin 18)
- CDH19 (cadherin 19)
- CDH2 (cadherin 2)
- CDH24 (cadherin 24)
- CDH3 (cadherin 3)
- CDH4 (cadherin 4)
- CDH5 (cadherin 5)
- CDH6 (cadherin 6)
- CDH7 (cadherin 7)
- CDH8 (cadherin 8)
- CDH9 (cadherin 9)
- CLDN1 (claudin 1)
- CLDN10 (claudin 10)
- CLDN11 (claudin 11)
- CLDN12 (claudin 12)
- CLDN14 (claudin 14)
- CLDN15 (claudin 15)
- CLDN16 (claudin 16)
- CLDN17 (claudin 17)
- CLDN18 (claudin 18)
- CLDN19 (claudin 19)
- CLDN2 (claudin 2)
- CLDN20 (claudin 20)
- CLDN22 (claudin 22)
- CLDN23 (claudin 23)
- CLDN3 (claudin 3)
- CLDN4 (claudin 4)
- CLDN5 (claudin 5)
- CLDN6 (claudin 6)
- CLDN7 (claudin 7)
- CLDN8 (claudin 8)
- CLDN9 (claudin 9)
- CRB3 (crumbs cell polarity complex component 3)
- CTNNA1 (catenin alpha 1)
- CTNNB1 (catenin beta 1)
- CTNND1 (catenin delta 1)
- F11R (F11 receptor)
- FOXF1 (forkhead box F1)
- HEYL (hes related family bHLH transcription factor with YRPW motif like)
- HOXC8 (homeobox C8)
- ILF3 (interleukin enhancer binding factor 3)
- JUP (junction plakoglobin)
- MOV10 (Mov10 RNA helicase)
- NECTIN1 (nectin cell adhesion molecule 1)
- NECTIN2 (nectin cell adhesion molecule 2)
- NECTIN3 (nectin cell adhesion molecule 3)
- NECTIN4 (nectin cell adhesion molecule 4)
- PALS1 (protein associated with LIN7 1, MAGUK p55 family member)
- PARD3 (par-3 family cell polarity regulator)
- PARD6A (par-6 family cell polarity regulator alpha)
- PARD6B (par-6 family cell polarity regulator beta)
- PARD6G (par-6 family cell polarity regulator gamma)
- PATJ (PATJ crumbs cell polarity complex component)
- PRDM8 (PR/SET domain 8)
- PRKCI (protein kinase C iota)
- PVR (PVR cell adhesion molecule)
- SDK1 (sidekick cell adhesion molecule 1)
- SDK2 (sidekick cell adhesion molecule 2)
- SNAI1 (snail family transcriptional repressor 1)
- SOX10 (SRY-box transcription factor 10)
- SP1 (Sp1 transcription factor)
- TNRC6A (trinucleotide repeat containing adaptor 6A)
- TNRC6B (trinucleotide repeat containing adaptor 6B)
- TNRC6C (trinucleotide repeat containing adaptor 6C)
- ZC3H12A (zinc finger CCCH-type containing 12A)
- ZEB2 (zinc finger E-box binding homeobox 2)
